Organism: Homo sapiens
Source: MSigDB 2026.2.Hs, WikiPathways

Members (23):
- CCL11 (C-C motif chemokine ligand 11)
- TMPRSS2 (transmembrane serine protease 2)
- IFNG (interferon gamma)
- ACE2 (angiotensin converting enzyme 2)
- IL2 (interleukin 2)
- HMGB1 (high mobility group box 1)
- TLR8 (toll like receptor 8)
- MAPK1 (mitogen-activated protein kinase 1)
- IL1B (interleukin 1 beta)
- TLR4 (toll like receptor 4)
- CXCL8 (C-X-C motif chemokine ligand 8)
- TLR3 (toll like receptor 3)
- IL6 (interleukin 6)
- IL18 (interleukin 18)
- IFNA2 (interferon alpha 2)
- IL4 (interleukin 4)
- IL1A (interleukin 1 alpha)
- IL10 (interleukin 10)
- GFAP (glial fibrillary acidic protein)
- FURIN (furin, paired basic amino acid cleaving enzyme)
- IL12A (interleukin 12A)
- TLR7 (toll like receptor 7)
- TNF (tumor necrosis factor)

Gene set: WP_POST_COVID_NEUROINFLAMMATION
Post COVID neuroinflammation
Exact source: WP5485
